Organism: Homo sapiens
Source: Enrichr library Rummagene kinases
Set type: gene sets mined from supplementary tables of open-access papers
Resource: https://rummagene.com/

Genes (92):
ABCB4, ADAM28, ADD2, AFF3, BACH2, BANK1, BCL11A, BCL7A, BEND4, BEND5, BIRC3, BLK, BLNK, BTLA, CACNA1F, CCDC106, CD19, CD200, CD22, CDCA7L, CELSR1, CFAP418, CNR2, COBLL1, CYP2U1,
DDR1, DENND5B, DPF3, E2F5, EBF1, EFCAB3, FADS3, FBXO10, FCER2, FCRL1, FCRL2, GGA2, GNG7, HIP1R, HLA-DOA, IFNLR1, IFT57, ITPR1, KCNIP2, KHDRBS2, KLF8, KLHL14, LAMA5, LAMC1, LARGE1,
LARGE2, MAP3K9, MS4A1, NEK8, NIBAN3, NUP88, OSBPL10, PAIP2B, PAWR, PAX5, PLPP5, PNPLA7, POU2AF1, PPFIBP1, PTPRK, QRSL1, QSOX2, RAB30, RABEP1, RALGPS2, SAV1, SEL1L3, SIPA1L3, SLC9A7, SMC6,
SNX22, SNX25, SPPL2B, STAP1, STRBP, SWAP70, SYNPO, TCF3, TCF4, TEAD2, TNFRSF13C, TPD52, TRAF5, USP6NL, ZCCHC7, ZDHHC23, ZNF711

Gene list: PMC4580625-pone.0138726.s006.xlsx-Immune Molecular modules-DDR1 Mod DDR1
Study: PMC4580625
